# fructose 2,6-bisphosphate metabolic process

Organism: Drosophila melanogaster
Source: Gene Ontology annotations
Aspect: biological process
Evidence codes: IBA biological aspect of ancestor; IEA electronic annotation

The chemical reactions and pathways involving fructose 2,6-bisphosphate. The D enantiomer is an important regulator of the glycolytic and gluconeogenic pathways. It inhibits fructose 1,6-bisphosphatase and activates phosphofructokinase.

Genes annotated directly (1):
- Pfrx (6-phosphofructo-2-kinase): involved in, IEA; IBA

Identifier: GO:0006003
Synonyms: fructose 2,6-bisphosphate metabolism
Parent terms: is a organophosphate metabolic process; is a carbohydrate derivative metabolic process
